Organism: Homo sapiens
Source: ChEA3 tissue library, endocrine glands
Content: genes co-expressed with the factor in samples of this tissue

Co-expressed genes (300):
CEP43, NABP1, KCNJ3, GREM1, NKX3-1, USP8, NEDD4L, ZNF26, PLEKHA3, TTC17, SCYL3, INPP5B, SENP5, CLDN11, GPM6A, HS3ST1, PCDHGA10, MARVELD2, RP11-113I24.1, ZNF302, PPP3CA, NMD3, NCALD, ZNF788P, RAD54L2,
RBFOX3, SSH1, RP11-93O17.2, PDGFA, HEPACAM, SINHCAFP3, CCDC170, EFNA5, SENP2, PGBD4, LPAR4, GBP1P1, SPATA4, PARD6B, GMFB, ZNF121, RNF168, NTNG1, MSR1, RASGEF1B, MARCHF6, AMER2, BTBD9, MS4A2, BACH2,
STK31, PCDH9, FADS3, DPP6, AC006509.7, KLLN, FZD7, MAFF, GDPGP1, NEUROD2, KAT7, RPGRIP1, MEMO1, INTS3, NR6A1, RHOXF2B, PLAG1, LRRC69, CACNA1A, SRGAP1, NPM1P40, FANCD2, VRK3, SKA1, PHC3,
PHACTR1, RP3-499B10.3, LCMT2, CCNI2, MYADML, DGKH, ANKS1B, MACC1, FAM124A, UBE2N, TNFSF13B, CD47, DIS3L, SLC25A48, SHOX, RPSAP48, H2BC26, BMPR1B, GVQW1, DNMT3A, SIX3, MTHFD2P1, CTD-2521M24.4, TPH1, PPM1K,
LIN52, RNF152, PRRT2, FOXP1, MORN3, ST8SIA1, SLC30A7, AC000367.1, PPM1N, RP11-312J18.5, GFOD1, APOOL, SP110, ARGFXP2, MIXL1, ARID3A, INPP5F, PTGR3, CARMIL1, KCNJ15, BTN3A2, ARID5B, MGA, RAB12, ZNF462,
RPL12P13, LRRK1, XAGE1A, RPS6KA6, LRAT, NIP7, RPS3AP46, DPPA3, RHEBL1, PRRG3, MTPAP, APOBEC3D, FAM120C, ZNG1E, SCGB2A2, FGF23, TFAP4, RP11-38O23.4, ZNF688, DNAJC21, B3GNT7, ZC3HAV1, B3GALT1, UBTFL11, SRSF4,
SLC60A1, AXL, ZNF333, RP11-354K4.1, KLRK1, XAGE1B, DDX4, FAM133A, TNIP3, DCUN1D3, RBM22P2, SCIN, LYPD4, DAND5, HNRNPA1P54, SLC19A4P, SHC4, AC073055.2, UBE2D4, USP49, RP11-462B18.1, BPI, EEF1A1P31, ZNF283, CDIN1,
PLD5, PRXL2C, RP11-43P5.1, B3GAT2, CCDC28A-AS1, SYT14, MED19, ZNF414, RP11-680E19.1, SOX11, SYCP3, SEZ6, DCD, JAM2, METTL2A, USP27X, KHDC3L, ADD2, SEPTIN12, MTND4P6, DAW1, RP11-44M6.3, DLEU1, RP11-628J14.1, DNAJB5P1,
HMGN1P14, VRTN, BCL10, CNKSR2, TVP23C, SCLY, WIPF3, BUB1, ARHGAP42P5, PDCD4, MOGAT3, TEX11, HINFP, NUDT6, TTC7B, SLITRK5, BTBD7P1, EMP2, KCNJ2, RP11-294C11.10, HNF4A, CYP2C19, ADRA1A, DHX33, CRB1,
NOVA1, AGPAT5, OSBPL6, SLFN12L, POU5F1, UEVLD, RP11-484L7.1, CNOT9, MAGEA11, RILPL2, CCNB1IP1, AC074019.2, KCNJ6, KAT6A, PDZD2, SLC60A2P1, AC004953.1, DNAH3, THAP6, AFMID, BUB3P1, SULT1B1, GABBR2, MTATP6P2, WDR3,
RICTOR, LMOD3, GPR85, CCDC30, TCL1B, ARHGEF26, MTND2P22, RPL23AP15, MRPS23, RP11-325O24.5, CPAP, SMIM31, PITX1, ANKRD13D, CHST5, DKKL1P1, E2F6, ANKRD30B, RND1, DLX6, NAALADL2, KNL1, LRWD1, ZNF766, COL9A1,
ESRRB, DAAM1, ZC3H8, MX2, SSR1, CLDN18, HNRNPA1P3, ME2, EML6, BUB1B, SP100, RPL32P14, PCDHB1, CTD-2336H13.1, ASB3, BRICD5, ZNF490, S100PBP, ANKRD1, HS3ST3B1, PTPN2, PGM5P2, DNAH12, ADAMTS4, BUB3

Transcription factor: ADNP (activity dependent neuroprotector homeobox)
